Organism: Homo sapiens
Source: ChEA3 tissue library, hematopoietic
Content: genes co-expressed with the factor in samples of this tissue

Co-expressed genes (300):
IGHVII-30-43, STOML1, SYTL2, SSTR2, ZNF471, KCNH6, AC156455.2, RPAP2, PTPN3, CFAP221, C4orf36, FAM228B, RP11-333E13.4, CHST12, ADAMTSL3, ERBB2, SPIRE2, AACS, SH2D3A, FBXO48, ZNF556, RP11-286N22.8, GSDMA, SLC14A2, PCDHA4,
TRIM73, TMEM266, RP11-536C10.3, SCD5, SAG, ZBTB8B, FGF13, UNC80, PDE6A, HTN1, RP11-111M22.2, PLPP2, ATP10B, TPD52L1, MYORG, LTO1, ACSM2B, RIMS2, NUGGC, KCNJ5, FRK, HAMP, NME7, C2orf92, MOBP,
GPR83, NALCN, TSPAN10, CA5A, ADCY2, TYRO3, KIAA2012, MIPOL1, DSG3, FAAP20, PKD1L2, NOPCHAP1, KIFC3, TLCD2, PCDHB1, DISP2, COLEC12, PDE4C, SLC35E3, RP5-1000K24.2, ZNF519, CREG2, KCNJ6, ZNF70, EMP2,
CYB5R4, C8orf34, MPV17L, GHR, CATSPERG, ADAMTS4, OPRD1, OR7D2, CCDC90B, AC016712.1, PKNOX1, MGAT4C, ZNF554, DAPK2, CYP3A5, CHST6, AC073065.3, GPR157, AL023806.1, KCNV1, RP11-153I24.5, RP11-402K9.1, MYO15A, RPS6KL1, DACT3,
CDKL5, DENND2A, CCDC30, RBM22P2, TMEM192, ZNF429, INSL6, VGLL3, ARHGAP28, GREB1, TNFRSF9, KIR3DX1, SLC26A11, TSLIG3C, AMN1, ZNF385C, FAM221A, IYD, SYNPO2L, CA6, TFPI, DOC2A, TIPE3, C2orf81, CFAP107,
TNFRSF19, PCDHA10, DENND2C, FBXO15, ANKS1B, RGSL1, CNDP1, ZNF713, DRAXIN, RNF157, OPA3, FBLIM1, COPS7B, AP4S1, PLEKHH2, PIF1, CYP4F8, BNIP3P28, SLC46A1, KIAA1328, BCAS4, INTU, SCRG1, ZNF382, ZNF843,
RILPL1, HES2, CYP27C1, SULT2A1, CTRC, USHBP1, ZFR2, TCF23, SCN3B, WDPCP, KIF6, MS4A10, CHST9, BCL2L15, ABCA9, ACBD7, ZNF486, PIGR, NUBPL, GALR1, SLC1A6, GRAMD4P3, FITM2, PROSER3, HCAR1,
ADGRF1, FBXO27, CMC2, TSHZ2, NPFFR1, SLC52A1, ARPIN, SLC19A3, ZNF716, ETFBKMT, SLC3A1, TMEM120B, EFCAB3, UGGT2, IZUMO2, COL9A1, P2RX5-TAX1BP3, MRPS17P1, GEMIN6, WTIP, BMPR1A, CSPG4P12, EFCAB12, CACNA1A, SOX13,
CHAF1B, KCNG1, CYP4F11, CNKSR3, PDP2, MDS2, C5AR2, SBK1, LIMK1, SRRM4, PLEKHD1, CHDH, HMGB1P39, MPLKIP, GTF2IRD2, LRMDA, MOGAT3, MOCS3, SUMF1, DOCK8-AS1, MARVELD3, MYCBPAP, ZBTB8A, TACC2, CDC20B,
NOS1, GIN1, STK31, RDH16, KLRD1, LRRC74B, IDO2, CCNB3P1, TMEM52B, DNAI4, SHISAL2A, ADGRG2, MRPS5, EML1, SLC7A14, PNLIPRP1, TMPRSS7, BARX2, ACOT11, SRARP, PSPN, DGKB, MRLN, RGMA, CSMD2,
SERPINA10, GGT6, RP11-217O12.1, HAP1, ADH1B, OLA1P3, MSANTD1, ZNF793, TFAP4, PPP5D1P, SLC4A8, AC025335.1, RPLP0P2, ZNF383, SLITRK2, TMEM145, HSD17B2, MALL, PIGP, ANKS4B, TRIM4, ASB18, SHISA9, ZKSCAN3, NEGR1,
PEX26, ECHDC2, DEPDC1B, SLC22A25, SLC51A, TEX9, ZNF674, RP11-38O23.4, RP11-382D8.5, SLC25A53, HOMER2, WNT9B, TEX13C, TRIM16L, C3orf70, ZNF571, AC008072.1, CYP2B7P, CPAMD8, RP11-551L14.4, RHBG, TRHDE, OPHN1, SLC28A2, ZDHHC24

Transcription factor: NR1I3 (nuclear receptor subfamily 1 group I member 3)
